Organism: Homo sapiens
Source: Enrichr library Rare Diseases GeneRIF ARCHS4 Predictions
Set type: genes associated with a disease
Resource: https://www.ncbi.nlm.nih.gov/gene/about-generif

Genes (200):
SPR, PRELID1, DIO1, LMAN2, C4BPA, CYP2C9, RNH1, ASL, APCS, REEP6, APOF, UROC1, MIF, APOA5, HPX, PLG, SLC22A1, SDSL, DHRS4, MPC2, ECH1, HEBP1, OAF, PMVK, NDUFS8,
SLC25A47, HSD17B6, RGN, ARG1, UGT2B7, UGT2B4, ITIH4, CYC1, ACOX2, GCGR, MDH2, MYDGF, ECHS1, ZNF580, ANGPTL3, SLC25A1, F13B, ACSM5, GAMT, SIL1, FMO3, C8A, HAO1, NAT2, ACSM2B,
SERINC2, SCP2, ALDH4A1, AURKAIP1, CPB2, HPN, PON1, MRPL24, GBP7, JOSD2, TSPO, EIF6, HAO2, GPAA1, SLC22A7, PEPD, HP, PCBD1, AGXT2, ISOC2, GPX1, DPYS, MRPL12, DDT, ADH1A,
FETUB, CFHR2, SERPINC1, AFM, STBD1, OTC, APOC4-APOC2, ORM1, HDHD3, SLC28A1, BAAT, TMEM147, PSMD8, AGXT, CYP2D6, ABCB4, UGT1A4, RABAC1, MRPL41, CRAT, F9, KNG1, C9, ANG, BHMT2,
F12, CYP2C18, TMEM205, CYP2C8, RBP4, VTN, TFPT, UGT1A9, ADI1, DNPH1, SIGMAR1, CYP8B1, HPD, PRODH2, PROC, PAH, RDH16, C6, MPST, GPT, SLC38A10, FAM174C, COMTD1, GC, YIF1A,
RER1, GLYCTK, WDR18, BHMT, TBX1, DECR2, ORM2, GPX4, MAT1A, CMBL, C8B, PCK2, CYP2E1, INHBC, SERPINA4, CFHR1, IGFALS, GJB1, MBL2, HPR, ACY1, C3P1, MTND4P20, CDKN2A, AKR1C4,
SLC38A3, TMEM176A, RP4-608O15.3, HRG, CPN2, CYP4F2, DUSP23, MLXIPL, CPTP, TMPRSS6, AADAC, CFHR5, SLC25A10, PON3, SDS, SLCO1B1, TST, DHRS4L2, CHCHD10, MCRIP2, EHHADH, APOC4, NAXE, SLC10A1, LDHD,
CISD3, APOC3, ITIH1, GYS2, DCXR, SHMT1, PHYH, GLYAT, NR1I2, CYP2A6, NAGLU, ACAA1, SAA4, MTARC2, APOC1, RP5-966M1.6, TDO2, AGPAT2, POLR2E, SHARPIN, CYP4A11, KHK, EEFSEC, SLC2A2, PLGLB2

Gene list: Acetyl CoA acetyltransferase 2 deficiency
